Organism: Homo sapiens
Source: Harmonizome
curated annotations of genes with biological processes

## platelet activating factor biosynthetic process
The chemical reactions and pathways resulting in the formation of platelet activating factor, 1-O-alkyl-2-acetyl-sn-glycerol 3-phosphocholine, where alkyl = hexadecyl or octadecyl. Platelet activating factor is an inflammatory mediator released from a variety of cells in response to various stimuli. (Gene Ontology, GO_0006663)
Genes: CHPT1, LPCAT2, PLA2G4A, PLA2G4C

## U1 snRNA 3'-end processing
Genes: EXOSC7, EXOSC8, EXOSC9

## actin rod assembly
The assembly of actin rods, a cellular structure consisting of parallel, hexagonally arranged actin tubules. (Gene Ontology, GO_0031247)
Genes: HSP90B1, PDXP

## lactate transport
The directed movement of lactate into, out of or within a cell, or between cells, by means of some agent such as a transporter or pore. Lactate is 2-hydroxypropanoate, CH3-CHOH-COOH; L(+)-lactate is formed by anaerobic glycolysis in animal tissues, and DL-lactate is found in sour milk, molasses and certain fruit juices. (Gene Ontology, GO_0015727)
Genes: SLC16A3, SLC16A7, SLC16A8, SLC5A8

## pre-miRNA export from nucleus
Transport of pre-microRNAs (pre-miRNAs) from the nucleus to the cytoplasm. Pre-miRNAs are a ~60-70 nucleotide stem loop intermediate in miRNA production, produced by the nuclear cleavage of a primary miRNA (pri-mRNA) transcript. Pre-miRNAs are transported from the nucleus to the cytoplasm where further cleavage occurs to produce a mature miRNA product. (Gene Ontology, GO_0035281)
Genes: RAN, XPO5

## postnatal olfactory bulb interneuron migration
Genes: ROBO1, SLIT2

## positive regulation of polysome binding
Genes: DHX9

## epidermal growth factor catabolic process
The chemical reactions and pathways resulting in the breakdown of epidermal growth factor (EGF), following internalization of the receptor-bound ligand into the signal-receiving cell. Full breakdown of epidermal growth factor results in a ligand that is unable to bind and activate its receptor. (Gene Ontology, GO_0007174)
Genes: RAB7A

## carnitine biosynthetic process
The chemical reactions and pathways resulting in the formation of carnitine (hydroxy-trimethyl aminobutyric acid), a compound that participates in the transfer of acyl groups across the inner mitochondrial membrane. (Gene Ontology, GO_0045329)
Genes: ACADM, BBOX1, TMLHE

## nuclear matrix organization
A process that is carried out at the cellular level which results in the assembly, arrangement of constituent parts, or disassembly of the nuclear matrix, the dense fibrillar network lying on the inner side of the nuclear membrane. (Gene Ontology, GO_0043578)
Genes: SUN1, SUN2, SYNE1, TPR

## basal protein localization
Any process in which a protein is transported to, or maintained in, basal regions of the cell. (Gene Ontology, GO_0045175)
Genes: ERBIN

## xenophagy
Genes: CALCOCO2, LGALS8, RNF213

## mitochondrial RNA 5'-end processing
Any process involved in forming the mature 5' end of an RNA molecule transcribed from a mitochondrial genome; occurs in the mitochondrion. (Gene Ontology, GO_0000964)
Genes: HSD17B10, PNPT1, PRORP, TRMT10C

## olfactory bulb interneuron differentiation
The process in which a neuroblast acquires specialized features of an interneuron residing in the olfactory bulb. (Gene Ontology, GO_0021889)
Genes: ERBB4, ROBO2, SALL1, WNT5A

## endonucleolytic cleavage involved in tRNA processing
Genes: RPP40

## protein localization to postsynapse
Genes: LRRC7, SCRIB, ZDHHC15, ZDHHC2

## protein-lipid complex assembly
The aggregation, arrangement and bonding together of proteins and lipids to form a protein-lipid complex. (Gene Ontology, GO_0065005)
Genes: APOA4, BIN1, SNX9

## olfactory placode formation
The formation of a thickening of the neural ectoderm in the head region of the vertebrate embryo which develops into the olfactory region of the nasal cavity. (Gene Ontology, GO_0030910)
Genes: PROX1, SIX4

## rRNA 5'-end processing
Any process involved in forming the mature 5' end of an rRNA molecule. (Gene Ontology, GO_0000967)
Genes: ABT1, LTB4R2, NOP14, TBL3, UTP20

## regulation of tRNA processing
Genes: AKT1

## sno(s)RNA processing
Any process involved in the conversion of a primary small nucleolar RNA (snoRNA) transcript into a mature snoRNA. (Gene Ontology, GO_0043144)
Genes: RNF113A, RNF113B

## telomeric loop formation
The process in which linear telomeric DNA is remodeled into duplex loops, by the invasion of a 3' single-stranded overhang into the duplex region. (Gene Ontology, GO_0031627)
Genes: DCLRE1B, TERF2

## proepicardium development
The progression of the proepicardium from its formation to the mature structure. The proepicardium is an outpouching of the septum transversum. (Gene Ontology, GO_0003342)
Genes: TGFBR1

## DNA endoreduplication
Regulated re-replication of DNA within a single cell cycle, resulting in an increased cell ploidy. An example of this process occurs in the synthesis of Drosophila salivary gland cell polytene chromosomes. (Gene Ontology, GO_0042023)
Genes: ZPR1

## platelet degranulation
The regulated exocytosis of secretory granules containing preformed mediators such as histamine and serotonin by a platelet. (Gene Ontology, GO_0002576)
Genes: ABCC4, LYN, PLEK, STXBP1, TPH1

## islet amyloid polypeptide processing
The formation of mature islet amyloid polypeptide (IAPP) by posttranslational processing of pro-islet amyloid polypeptide (pro-IAPP). (Gene Ontology, GO_0034231)
Genes: PCSK2

## vacuolar protein processing
Genes: LGMN, TMEM208

## regulation of primary miRNA processing
Genes: BMP4, IL6, LIN28B, STAT3, TGFB1

## CAAX-box protein processing
The second process in a series of specific posttranslational modifications to the CAAX box region of CAAX box proteins, in which the last three amino acids of the protein (AAX) are removed by proteolysis. (Gene Ontology, GO_0071586)
Genes: RCE1, USP17L2, ZMPSTE24

## proline metabolic process
The chemical reactions and pathways involving proline (pyrrolidine-2-carboxylic acid), a chiral, cyclic, nonessential alpha-amino acid found in peptide linkage in proteins. (Gene Ontology, GO_0006560)
Genes: ALDH18A1, ALDH4A1, AOC1, PRODH, PYCR1, PYCR2


Collection: GO Biological Process Annotations 2023
